Organism: Mus musculus
Source: miEAA, GO Annotations indirect mature

microRNAs (15):
- mmu-miR-146a-3p
- mmu-miR-149-5p
- mmu-miR-15a-5p
- mmu-miR-17-5p
- mmu-miR-210-5p
- mmu-miR-221-3p
- mmu-miR-23a-3p
- mmu-miR-26a-5p
- mmu-miR-27a-3p
- mmu-miR-297a-5p
- mmu-miR-362-5p
- mmu-miR-467a-5p
- mmu-miR-692
- mmu-miR-7b-5p
- mmu-miR-9-5p

microRNA set: mitochondrial fragmentation involved in apoptotic process (GO:0043653)
